regulation of phosphorylation
Homo sapiens, Harmonizome dataset GO Biological Process Annotations 2015

Any process that modulates the frequency, rate or extent of addition of phosphate groups into a molecule. (Gene Ontology, GO_0042325)

Link: http://amigo.geneontology.org/amigo/term/GO:0042325
Set type: biological process

Genes (1229):
ABCA7, ABI1, ABL1, ABL2, ACADVL, ACE, ACKR3, ACSL1, ACVR1, ACVR1B, ACVR2A, ACVR2B, ACVRL1, ADAM17, ADAM8, ADAM9, ADAR, ADARB1, ADCY1, ADCY2, ADCY3, ADCY4, ADCY5, ADCY6, ADCY7,
ADCY8, ADCY9, ADCYAP1, ADD1, ADIPOQ, ADORA1, ADORA2B, ADRA1A, ADRA1B, ADRA2A, ADRA2B, ADRA2C, ADRB2, ADRB3, AFAP1L2, AGT, AHSG, AIDA, AIF1, AJUBA, AKAP13, AKAP9, AKT1, AKT1S1, AKT2,
AKTIP, ALK, ALOX12B, ALOX15, ALS2, AMBP, AMBRA1, ANG, ANGPT1, ANGPT4, ANKLE2, ANKRD26, ANKRD54, ANKRD6, ANXA2, APC, APIP, APLP2, APOA1, APOE, APP, AR, ARAF, AREG, ARFGAP1,
ARHGAP8, ARHGEF2, ARL2BP, ARL6IP5, ARR3, ARRB1, ARRB2, ASH1L, ASNS, ATF3, ATF4, ATF6, ATG14, ATP2B4, ATP6AP1, ATP6AP2, ATP6V0D1, ATP7A, ATXN1, ATXN7, AVP, AVPI1, AXIN1, AXIN2, BAD,
BAG4, BAK1, BANK1, BARD1, BAX, BCAR3, BCCIP, BCL10, BCL2, BDKRB1, BDKRB2, BDNF, BIRC3, BIRC7, BLM, BMP10, BMP15, BMP2, BMP3, BMP4, BMP5, BMP6, BMP7, BMP8A, BMP8B,
BMPER, BMPR1A, BMPR2, BRAF, BRD4, BTBD10, C1QL4, C1QTNF1, C1QTNF2, C3, C5, C5AR1, C5AR2, CAB39, CACTIN, CACUL1, CALCA, CALR, CAMK1, CAMK2D, CAMK2N1, CAMK2N2, CAMKK2, CAMP, CAPRIN2,
CARD10, CARD14, CARD9, CARTPT, CASP3, CAV1, CAV2, CAV3, CAVIN3, CBLC, CCDC88A, CCDC88C, CCK, CCKBR, CCL19, CCL2, CCL21, CCL3, CCL5, CCN1, CCN2, CCNA1, CCNA2, CCNB1, CCNB2,
CCNB3, CCNC, CCND1, CCND2, CCND3, CCNE1, CCNE2, CCNG1, CCNH, CCNK, CCNL1, CCNL2, CCNQ, CCNT1, CCNT2, CCNY, CCNYL1, CCR1, CCR7, CD109, CD24, CD27, CD300A, CD36, CD3E,
CD4, CD40, CD44, CD74, CD80, CD81, CDC25A, CDC25B, CDC25C, CDC37, CDC42, CDC6, CDH2, CDK1, CDK10, CDK12, CDK2AP1, CDK4, CDK5, CDK5R1, CDK5R2, CDK5RAP1, CDK5RAP3, CDK7, CDK9,
CDKN1A, CDKN1B, CDKN1C, CDKN2A, CDKN2B, CDKN2C, CDKN2D, CDKN3, CDON, CEBPA, CEMIP, CENPE, CEP43, CHI3L1, CHORDC1, CHP1, CHRNA3, CIB1, CIMAP3, CISH, CKS1B, CKS2, CLCF1, CLIP3, CLSPN,
CLU, CNKSR3, CNPPD1, CNTF, COPS5, COPS8, COX11, CREBL2, CRH, CRIPAK, CRIPTO, CRK, CRKL, CRLF1, CSF1, CSF1R, CSF2, CSF3, CSK, CSNK1D, CSNK2B, CSPG4, CTDSP1, CTDSP2, CTDSPL,
CTF1, CTNNB1, CUL7, CXCL10, CXCL8, CXCR4, CXXC1, CYSLTR2, DAB1, DAB2, DAB2IP, DACT1, DAG1, DAXX, DBF4B, DBNDD2, DBNL, DCC, DCTN1, DDIT3, DDIT4, DDR2, DDRGK1, DDX11, DEPTOR,
DIRAS1, DIRAS2, DIRAS3, DIXDC1, DKK1, DLG1, DMD, DMTN, DNAJA1, DNAJB11, DNAJB9, DNAJC10, DNAJC15, DNAJC27, DNAJC3, DOCK7, DOK7, DRD2, DRD4, DSCAM, DSTYK, DUS2, DUSP1, DUSP10, DUSP12,
DUSP14, DUSP15, DUSP16, DUSP18, DUSP19, DUSP2, DUSP21, DUSP22, DUSP26, DUSP3, DUSP4, DUSP5, DUSP6, DUSP7, DUSP8, DUSP9, DVL1, DVL2, DVL3, DYNAP, DYNLL1, ECT2, EDA2R, EDEM1, EDN1,
EDN3, EDNRA, EDNRB, EEF1A2, EFNA1, EFNA5, EGF, EGFR, EHD4, EIF2AK1, EIF2AK2, EIF2AK3, EIF2S1, ELANE, ELP1, ELP3, ELP4, EMP2, ENG, ENPP1, EPGN, EPHA1, EPHA2, EPHA4, EPHA7,
EPHA8, EPHB1, EPO, ERBB2, ERBB3, ERBB4, ERCC6, EREG, ERN1, ERP29, ERRFI1, EXTL3, EZH2, F2, F2R, F2RL1, FABP4, FAF1, FBH1, FBXO7, FBXW7, FCER1A, FECH, FER, FFAR4,
FGA, FGB, FGF1, FGF10, FGF13, FGF16, FGF18, FGF19, FGF2, FGF20, FGF21, FGF23, FGF4, FGF7, FGF9, FGFR1, FGFR2, FGFR3, FGFR4, FGG, FGR, FIZ1, FKBP14, FKBP1A, FKTN,
FLCN, FLT1, FLT3, FLT3LG, FLT4, FNDC1, FNIP1, FNIP2, FOXA2, FOXM1, FOXO1, FPR1, FRS2, FZD1, FZD10, FZD4, FZD5, FZD7, FZD8, GAB1, GADD45A, GADD45B, GADD45G, GAREM1, GAS6,
GATA1, GBA1, GCG, GCK, GCKR, GCNT2, GDF1, GDF10, GDF11, GDF15, GDF2, GDF3, GDF5, GDF6, GDF7, GDF9, GFPT1, GFRA2, GH1, GHR, GHRL, GLIPR2, GLMN, GMFB, GMFG,
GNAI2, GNAQ, GNG3, GOSR2, GPD1L, GPER1, GPR183, GPR37, GPR37L1, GPR55, GPRC5B, GPS1, GPS2, GRB10, GRB2, GREM1, GRIK2, GRK1, GRM1, GRM4, GRM5, GSK3A, GSK3B, GSTP1, GTF2H1,
GTPBP4, HACD3, HAX1, HDAC3, HDGF, HERC5, HERPUD1, HES1, HES5, HEXIM1, HEXIM2, HFE, HGF, HGS, HHEX, HIPK2, HIPK3, HMGCR, HPX, HRAS, HRC, HRG, HRH4, HSP90AB1, HSP90B1,
HSPA2, HSPA5, HSPB1, HTR2A, HTR2B, HTR2C, HUS1, HYAL2, HYOU1, IBTK, ICAM1, ID1, IFNA10, IFNA14, IFNA16, IFNA17, IFNA2, IFNA21, IFNA4, IFNA5, IFNA6, IFNA7, IFNA8, IFNB1, IFNE,
IFNG, IFNK, IFNL1, IFNW1, IFT54, IGBP1, IGF1, IGF1R, IGF2, IGFBP1, IGFBP3, IGFBP4, IKBKG, IL11, IL12A, IL12B, IL13, IL15, IL18, IL1A, IL1B, IL1RN, IL2, IL20, IL21,
IL22RA2, IL23A, IL23R, IL24, IL26, IL3, IL31RA, IL34, IL4, IL5, IL6, IL6R, IL6ST, ILK, IMPACT, INCA1, INHA, INHBA, INHBB, INHBC, INHBE, INPP5J, INPP5K, INS, INSM1,
INSR, IQGAP1, IQGAP3, IRAK1, IRAK2, IRAK3, IRS1, IRS2, ISL1, ITCH, ITGA1, ITGA5, ITGA6, ITGB1, ITGB1BP1, ITGB2, ITGB3, ITLN1, ITSN1, JAK2, JTB, JUN, KAT2B, KCTD20, KDELR3,
KDR, KIDINS220, KIF14, KIRREL1, KIRREL2, KISS1R, KIT, KITLG, KL, KLB, KLF4, KLHDC3, KNDC1, KRAS, KSR1, LACRT, LAMTOR1, LAMTOR2, LAT, LATS1, LATS2, LAX1, LCK, LCP2, LDLRAD4,
LEFTY1, LEFTY2, LEMD2, LEP, LIF, LMNA, LMO3, LPAR1, LPAR2, LPAR3, LRP4, LRP5, LRP6, LRP8, LRRK1, LRRK2, LRRN3, LTBR, LTF, LYN, MACROH2A1, MAD2L2, MADD, MAGED1, MAGI3,
MALT1, MAP2K1, MAP2K2, MAP2K3, MAP2K4, MAP2K5, MAP2K6, MAP2K7, MAP3K1, MAP3K10, MAP3K11, MAP3K12, MAP3K13, MAP3K14, MAP3K15, MAP3K19, MAP3K2, MAP3K20, MAP3K21, MAP3K3, MAP3K4, MAP3K5, MAP3K6, MAP3K7, MAP3K8,
MAP3K9, MAP4K1, MAP4K2, MAP4K4, MAP4K5, MAPK1, MAPK10, MAPK11, MAPK14, MAPK15, MAPK3, MAPK8IP1, MAPK8IP2, MAPK8IP3, MAPK9, MAPKAPK2, MAPKAPK3, MAPKAPK5, MAPRE3, MARK2, MARVELD3, MAS1, MAVS, MBIP, MBTPS1,
MBTPS2, MCM7, MDFI, MDFIC, MECOM, MEF2C, MEN1, MET, MICAL1, MID1, MIDN, MIF, MINK1, MISO1, MLLT1, MLST8, MLXIPL, MMD, MMD2, MMP9, MNAT1, MOB1B, MOB2, MOS, MRE11,
MST1R, MSTN, MT3, MTOR, MUC20, MUL1, MUSK, MVP, MYADM, MYC, MYDGF, MYOC, MYOCD, NBN, NBR1, NCK1, NCK2, NCKAP1L, NCOR1, NDRG2, NDRG4, NDUFS4, NEK1, NEK10, NENF,
NEURL1, NF1, NF2, NGF, NHERF1, NIBAN1, NKX3-1, NLRC5, NLRP12, NLRP6, NOD1, NOD2, NODAL, NOG, NOX1, NOX4, NPFFR2, NPM1, NPNT, NPRL2, NPTN, NR2F2, NRAS, NRG1, NRG3,
NRK, NRP1, NTF3, NTRK1, NTRK2, NTRK3, NUP62, OPRD1, OPRM1, OSM, P2RX7, P2RY1, PAFAH1B1, PAK1, PAK2, PAK3, PAQR3, PARD3, PARK7, PARP16, PAX6, PBK, PBLD, PDCD10, PDCD4,
PDCL3, PDE4D, PDE5A, PDE6G, PDE6H, PDGFA, PDGFB, PDGFC, PDGFD, PDGFRA, PDGFRB, PDIA5, PDIA6, PDPK1, PELI2, PER1, PFKFB1, PFKFB2, PFN2, PHIP, PID1, PIK3CA, PIK3CB, PIK3CG, PIK3IP1,
PIK3R1, PIK3R2, PIK3R3, PIK3R5, PIK3R6, PILRB, PIN1, PINK1, PKD1, PKD2, PKHD1, PKIA, PKIB, PKIG, PKMYT1, PKN1, PLA2G1B, PLA2G2A, PLA2G5, PLA2G6, PLAUR, PLCB1, PLCE1, PLCG1, PLCL1,
PLCL2, PLK1, PLPP3, PLXNB2, PMEPA1, PML, PPARGC1B, PPEF2, PPIF, PPIL4, PPM1E, PPM1F, PPP1R14A, PPP1R14B, PPP1R14C, PPP1R14D, PPP1R15A, PPP1R1A, PPP1R1B, PPP1R1C, PPP1R9B, PPP2CA, PPP2R1A, PPP2R3C, PPP2R5A,
PPP2R5B, PRDX1, PRDX3, PREB, PRKAA1, PRKAB1, PRKAB2, PRKACA, PRKACB, PRKACG, PRKAG1, PRKAG2, PRKAR1A, PRKAR1B, PRKAR2A, PRKAR2B, PRKCA, PRKCD, PRKCE, PRKCZ, PRKD1, PRKD2, PRKDC, PRKN, PRKRIP1,
PRLR, PRNP, PROK1, PROK2, PROM2, PROX1, PRPSAP1, PRR5, PRR5L, PSAP, PSEN1, PSEN2, PSMD10, PSRC1, PTEN, PTK2, PTK2B, PTK6, PTPN1, PTPN11, PTPN2, PTPN6, PTPRC, PTPRJ, PTPRR,
PXN, PYCARD, PYDC1, RABGEF1, RAC1, RACK1, RAD17, RAD50, RAF1, RALB, RANBP2, RANBP9, RAP1A, RAP1B, RAP2A, RAP2B, RAP2C, RAPGEF1, RAPGEF2, RAPGEF3, RAPGEF4, RARA, RARRES2, RASGRP1, RB1,
RB1CC1, RBL1, RBL2, RBPMS, RELN, REN, RGCC, RGS14, RGS2, RGS3, RGS4, RHOH, RICTOR, RIPK1, RIPK2, RIPK3, RNF149, RNF41, ROPN1L, ROS1, RPS27A, RPS6KA4, RPS6KA5, RPS6KA6, RPTOR,
RRAS, RSPO1, RYK, S100A12, S100A7, S1PR2, SAA1, SAMSN1, SASH1, SBK2, SCIMP, SDC4, SDCBP, SEC31A, SEMA4C, SEMA4D, SEMA7A, SENP2, SERP1, SERPINB3, SERPINF2, SERTAD1, SESN2, SFN, SFRP1,
SFRP2, SFRP5, SH3BP5, SH3RF1, SHC1, SHC2, SIRT1, SIRT2, SLAMF8, SLC11A1, SLC25A23, SLC25A33, SLC27A1, SLIT2, SMAD3, SMAD4, SMAD6, SMAD7, SMG8, SMPD1, SMYD3, SNCA, SNF8, SNX25, SNX6,
SNX9, SOCS1, SOCS2, SOCS3, SOCS4, SOCS5, SOCS6, SOCS7, SOD1, SORBS3, SORL1, SOX2, SOX9, SPAG9, SPDYA, SPHK1, SPINK1, SPRED1, SPRED2, SPRED3, SPRY1, SPRY2, SPRY4, SPTBN4, SQSTM1,
SRC, SRCIN1, SRPRA, SRPRB, SRPX2, SSR1, SSTR4, STIL, STK11, STK25, STK3, STK38, STK4, STK40, STRADA, STRADB, STRAP, STYX, SYK, SYNGAP1, SYVN1, TAB1, TAB2, TAB3, TADA3,
TAF7, TAOK1, TAOK2, TAOK3, TARBP2, TARDBP, TATDN2, TBC1D10C, TBK1, TBX1, TEK, TENM1, TERF2IP, TESC, TFAP4, TFF2, TGFA, TGFB1, TGFB2, TGFB3, TGFBR1, TGFBR2, THBS1, THBS4, THPO,
THY1, TIMP2, TIRAP, TLN1, TLR3, TLR4, TLR6, TLR9, TMEM102, TNF, TNFAIP3, TNFRSF10A, TNFRSF10B, TNFRSF11A, TNFRSF14, TNFRSF1A, TNFRSF4, TNFSF11, TNFSF15, TNIK, TNIP1, TNK2, TNXB, TOM1L1, TP53,
TP73, TPD52L1, TPP1, TPX2, TRAF2, TRAF4, TRAF6, TRAF7, TREM2, TRIB1, TRIB2, TRIB3, TRIM27, TRIM5, TRPT1, TSC1, TSC2, TSG101, TSPYL2, TTK, TTN, TWF1, TWIST1, TXN, UBA52,
UBASH3B, UBB, UBC, UBE2B, UCHL1, UCN, ULK4, UNC119, UNC5CL, UQCC2, VAC14, VANGL2, VAPB, VAV2, VAV3, VEGFA, VEGFC, VLDLR, VRK2, VRK3, VTN, WEE2, WFS1, WIPI1, WNK1,
WNK2, WNK3, WNT1, WNT11, WNT16, WNT3A, WNT5A, WNT7A, WNT7B, WNT9B, WWC1, WWTR1, XBP1, XDH, YIF1A, YWHAB, YWHAG, ZBED3, ZBTB17, ZEB2, ZFP91, ZFYVE28, ZGPAT, ZMYND11, ZNF16,
ZNF622, ZNF675, ZP3, ZP4
